Organism: Homo sapiens
Source: DisGeNET, curated associations
Class: Disease or Syndrome

Associated genes (101):
- APP (amyloid beta precursor protein): score 0.90; CTD, UNIPROT; 63 papers
- ACE (angiotensin I converting enzyme): score 0.90; CTD, GENOMICS_ENGLAND; 5 papers
- ADAM10 (ADAM metallopeptidase domain 10): score 0.70; CTD; 1 papers
- APOE (apolipoprotein E): score 0.70; CTD; 9 papers
- GSK3B (glycogen synthase kinase 3 beta): score 0.70; CTD; 2 papers
- HFE (homeostatic iron regulator): score 0.70; CTD, GENOMICS_ENGLAND; 2 papers
- MAPT (microtubule associated protein tau): score 0.70; CTD; 7 papers
- PSEN1 (presenilin 1): score 0.70; CTD; 13 papers
- TREM2 (triggering receptor expressed on myeloid cells 2): score 0.70; CTD, GENOMICS_ENGLAND; 3 papers
- PLAU (plasminogen activator, urokinase): score 0.68; CTD; 0 papers
- BCL2 (BCL2 apoptosis regulator): score 0.60; CTD; 1 papers
- BDNF (brain derived neurotrophic factor): score 0.60; CTD; 1 papers
- CASP3 (caspase 3): score 0.60; CTD; 1 papers
- IDE (insulin degrading enzyme): score 0.60; CTD; 1 papers
- IL1B (interleukin 1 beta): score 0.60; CTD; 1 papers
- INSR (insulin receptor): score 0.60; CTD; 1 papers
- LEP (leptin): score 0.60; CTD; 1 papers
- NPY (neuropeptide Y): score 0.60; CTD; 1 papers
- BACE1 (beta-secretase 1): score 0.60; CTD; 1 papers
- IGF2 (insulin like growth factor 2): score 0.57; CTD; 1 papers
- IGF1R (insulin like growth factor 1 receptor): score 0.56; CTD; 1 papers
- ATP5F1A (ATP synthase F1 subunit alpha): score 0.54; CTD; 1 papers
- INS (insulin): score 0.53; CTD; 2 papers
- BAX (BCL2 associated X, apoptosis regulator): score 0.52; CTD; 1 papers
- A2M (alpha-2-macroglobulin): score 0.50; CTD; 3 papers
- BIN1 (bridging integrator 1): score 0.50; CTD; 1 papers
- APOC1 (apolipoprotein C1): score 0.50; CTD; 2 papers
- CLU (clusterin): score 0.50; CTD; 3 papers
- CR1 (complement C3b/C4b receptor 1 (Knops blood group)): score 0.50; CTD; 2 papers
- EPHA1 (EPH receptor A1): score 0.50; CTD; 2 papers
- MPO (myeloperoxidase): score 0.50; CTD; 1 papers
- NOS3 (nitric oxide synthase 3): score 0.50; CTD; 2 papers
- PSEN2 (presenilin 2): score 0.50; CTD; 3 papers
- SORL1 (sortilin related receptor 1): score 0.50; UNIPROT; 4 papers
- PICALM (phosphatidylinositol binding clathrin assembly protein): score 0.50; CTD; 2 papers
- ABCA7 (ATP binding cassette subfamily A member 7): score 0.50; CTD; 2 papers
- TOMM40 (translocase of outer mitochondrial membrane 40): score 0.50; CTD; 4 papers
- CD2AP (CD2 associated protein): score 0.50; CTD; 3 papers
- VSNL1 (visinin like 1): score 0.49; CTD; 1 papers
- INPP5D (inositol polyphosphate-5-phosphatase D): score 0.45; CTD; 1 papers
- NECTIN2 (nectin cell adhesion molecule 2): score 0.44; CTD; 3 papers
- MS4A4A (membrane spanning 4-domains A4A): score 0.43; CTD; 1 papers
- PCDH11X (protocadherin 11 X-linked): score 0.42; CTD; 1 papers
- CASS4 (Cas scaffold protein family member 4): score 0.42; CTD; 1 papers
- ACHE (acetylcholinesterase (Yt blood group)): score 0.40; CTD; 2 papers
- BCHE (butyrylcholinesterase): score 0.40; CTD; 1 papers
- CD33 (CD33 molecule): score 0.40; CTD; 2 papers
- CHRNA7 (cholinergic receptor nicotinic alpha 7 subunit): score 0.40; CTD; 1 papers
- CST3 (cystatin C): score 0.40; CTD; 2 papers
- CYP2D6 (cytochrome P450 family 2 subfamily D member 6 (gene/pseudogene)): score 0.40; CTD; 1 papers
- DHCR24 (24-dehydrocholesterol reductase): score 0.40; CTD; 1 papers
- DPYSL2 (dihydropyrimidinase like 2): score 0.40; CTD; 1 papers
- ESR1 (estrogen receptor 1): score 0.40; CTD; 1 papers
- HMOX1 (heme oxygenase 1): score 0.40; CTD; 1 papers
- IGF1 (insulin like growth factor 1): score 0.40; CTD; 1 papers
- MAOB (monoamine oxidase B): score 0.40; CTD; 2 papers
- MTHFR (methylenetetrahydrofolate reductase): score 0.40; CTD; 1 papers
- PPARG (peroxisome proliferator activated receptor gamma): score 0.40; CTD; 3 papers
- PRNP (prion protein (Kanno blood group)): score 0.40; CTD; 1 papers
- RELN (reelin): score 0.40; CTD; 1 papers
- TFAM (transcription factor A, mitochondrial): score 0.40; CTD; 1 papers
- TNF (tumor necrosis factor): score 0.40; CTD; 1 papers
- VEGFA (vascular endothelial growth factor A): score 0.40; CTD; 1 papers
- CYP46A1 (cytochrome P450 family 46 subfamily A member 1): score 0.40; CTD; 1 papers
- NCSTN (nicastrin): score 0.40; CTD; 1 papers
- MIR146A (microRNA 146a): score 0.40; CTD; 2 papers
- CRH (corticotropin releasing hormone): score 0.39; CTD; 1 papers
- SOD2 (superoxide dismutase 2): score 0.38; CTD; 1 papers
- PLCG2 (phospholipase C gamma 2): score 0.36; CTD; 1 papers
- UNC5C (unc-5 netrin receptor C): score 0.36; UNIPROT; 2 papers
- TF (transferrin): score 0.35; CTD; 2 papers
- ABI3 (ABI family member 3): score 0.35; CTD; 1 papers
- WWOX (WW domain containing oxidoreductase): score 0.35; CTD; 1 papers
- CHRNB2 (cholinergic receptor nicotinic beta 2 subunit): score 0.34; CTD; 1 papers
- SLC30A6 (solute carrier family 30 member 6): score 0.34; CTD; 1 papers
- CALM1 (calmodulin 1): score 0.33; CTD; 1 papers
- EIF2S1 (eukaryotic translation initiation factor 2 subunit alpha): score 0.33; CTD; 1 papers
- F2 (coagulation factor II, thrombin): score 0.33; CTD; 1 papers
- PGRMC1 (progesterone receptor membrane component 1): score 0.33; CTD; 1 papers
- ARC (activity regulated cytoskeleton associated protein): score 0.33; CTD; 1 papers
- ENO1 (enolase 1): score 0.32; CTD; 1 papers
- HLA-DRB5 (major histocompatibility complex, class II, DR beta 5): score 0.32; CTD; 1 papers
- IGF2R (insulin like growth factor 2 receptor): score 0.32; CTD; 1 papers
- TPI1 (triosephosphate isomerase 1): score 0.32; CTD; 1 papers
- AMFR (autocrine motility factor receptor): score 0.31; CTD; 1 papers
- SLC2A4 (solute carrier family 2 member 4): score 0.31; CTD; 1 papers
- SLC30A4 (solute carrier family 30 member 4): score 0.31; CTD; 1 papers
- IQCK (IQ motif containing K): score 0.31; CTD; 1 papers
- MIR100 (microRNA 100): score 0.31; CTD; 1 papers
- MIR296 (microRNA 296): score 0.31; CTD; 1 papers
- MIR375 (microRNA 375): score 0.31; CTD; 1 papers
- SNAR-I (small NF90 (ILF3) associated RNA I): score 0.31; CTD; 1 papers
- TPP1 (tripeptidyl peptidase 1): score 0.30; CTD; 1 papers
- PYY (peptide YY): score 0.30; CTD; 1 papers
- ADAMTS1 (ADAM metallopeptidase with thrombospondin type 1 motif 1): score 0.30; CTD; 1 papers
- GAPDHS (glyceraldehyde-3-phosphate dehydrogenase, spermatogenic): score 0.30; CTD; 1 papers
- MIR505 (microRNA 505): score 0.30; CTD; 1 papers
- MIR766 (microRNA 766): score 0.30; CTD; 1 papers
- MIR708 (microRNA 708): score 0.30; CTD; 1 papers
- MIR3622B (microRNA 3622b): score 0.30; CTD; 1 papers
- MIR4467 (microRNA 4467): score 0.30; CTD; 1 papers

Disease: Alzheimer's Disease
UMLS: C0002395
